protein/peptide distribution: decreased
Candida albicans SC5314, Candida Genome Database phenotype annotations

The location(s) where the specified protein is found within the cell.

Genes whose perturbation gives this phenotype (2):
- SPF1 (ion-transporting P-type ATPase): null, homozygous diploid, classical genetics, null mutant shows reduced secretion of proteases and phosholipases PMID:40415905
- UBI4 (ubiquitin): overexpression, homozygous diploid, classical genetics, reduced protease secretion PMID:40397362
